Organism: Homo sapiens
Source: Harmonizome dataset DisGeNET Gene-Disease Associations
Set type: disease
Association: gene-disease associations curated from genetic association studies
Measurement: genetic association by data aggregation from genome-wide association and other genetic association studies

Genes (34):
- AK2 (adenylate kinase 2)
- ARVCF (ARVCF delta catenin family member)
- ATM (ATM serine/threonine kinase)
- CELF2 (CUGBP Elav-like family member 2)
- COMT (catechol-O-methyltransferase)
- DCLRE1C (DNA cross-link repair 1C)
- DGCR2 (DiGeorge syndrome critical region gene 2)
- FBXO7 (F-box protein 7)
- FOXI3 (forkhead box I3)
- FOXN1 (forkhead box N1)
- G6PC3 (glucose-6-phosphatase catalytic subunit 3)
- GP1BB (glycoprotein Ib platelet subunit beta)
- HIRA (histone cell cycle regulator)
- IL2RG (interleukin 2 receptor subunit gamma)
- JMJD1C (jumonji domain containing 1C)
- NEK9 (NIMA related kinase 9)
- PEX5 (peroxisomal biogenesis factor 5)
- POLR1C (RNA polymerase I and III subunit C)
- POLR1D (RNA polymerase I and III subunit D)
- RAG1 (recombination activating 1)
- RAG2 (recombination activating 2)
- RORC (RAR related orphan receptor C)
- RREB1 (ras responsive element binding protein 1)
- SEC24C (SEC24 homolog C, COPII component)
- SKIC2 (SKI2 subunit of superkiller complex)
- SKIC3 (SKI3 subunit of superkiller complex)
- TBX1 (T-box transcription factor 1)
- TCOF1 (treacle ribosome biogenesis factor 1)
- TNF (tumor necrosis factor)
- TP63 (tumor protein p63)
- TTC7A (tetratricopeptide repeat domain 7A)
- UFD1 (ubiquitin recognition factor in ER associated degradation 1)
- WAS (WASP actin nucleation promoting factor)
- WIPF1 (WAS/WASL interacting protein family member 1)

Gene list: Congenital Hypoplasia Of Thymus
Link: https://www.disgenet.org/browser/0/1/0/C0685891
